protein/peptide modification: decreased (1-NM-PP1)
Saccharomyces cerevisiae S288C, Saccharomyces Genome Database phenotype annotations

Parent terms: is a protein/peptide modification: decreased

Genes whose perturbation gives this phenotype (5):
- YPK3 (putative protein kinase YPK3): conditional, classical genetics, glucose replete, Rps6a/b is hypophosphorylated at S233 PMID:26582391
- TPK2 (cAMP-dependent protein kinase catalytic subunit TPK2): conditional, classical genetics, significant reduction in the phosphorylation of Jhd2p PMID:36167807; reduction of function, classical genetics, significant reduction in the global levels of lysine 4 trimethylated histone H3 (H3K4me3) PMID:36167807
- CDC28 (cyclin-dependent serine/threonine-protein kinase CDC28): conditional, classical genetics, alpha factor (5μM), reduction in phosphorylation of Pds1p in G1 phase arrested cells PMID:12050115; conditional, classical genetics, decreased phosphorylation of Tgl4p in cells blocked in G1 phase by 1-NM-PP1 PMID:19150427; conditional, classical genetics, heat shock (60°C), increased dephosphorylation of Msa2p on residue T5 PMID:26040289; 4 more
- SCH9 (serine/threonine protein kinase SCH9): conditional, classical genetics, rapid dephosphorylation of Maf1p PMID:19684113
- KIN28 (TFIIH complex serine/threonine-protein kinase subunit KIN28): conditional, classical genetics, phosphorylation of serine 5 in the CTD is greatly reduced and serine 7 phosphorylation is reduced to PMID:19679665
